Disease: immunodeficiency 73a with defective neutrophil chemotaxis and leukocytosis
Species: Xenopus laevis
Database: Alliance of Genome Resources disease annotations
Description: A combined immunodeficiency characterized by onset of recurrent infections in early infancy, leukocytosis, neutrophilia, decreased TCR excision circles, decreased neutrophil chemotaxis, and T-cell abnormalities that has material basis in heterozygous loss of function mutation in the RAC2 gene on chromosome 22q13.1.
Identifier: DOID:0112064
Synonyms: IMD73A; neutrophil immunodeficiency syndrome
Parent terms: is a autosomal dominant disease; is a combined immunodeficiency
Evidence codes: IEA electronic annotation

Associated genes (2):
- rac2.L (Rac family small GTPase 2 L homeolog): implicated via orthology, IEA based on RAC2 (Hsa)
- rac2.S (Rac family small GTPase 2 S homeolog): implicated via orthology, IEA based on RAC2 (Hsa)
